# SALL3 (spalt like transcription factor 3)

Organism: Homo sapiens
Source: ChEA3 tissue library, ovary
Content: genes co-expressed with the factor in samples of this tissue

Co-expressed genes (300):
MRPS35P3, RP11-424E7.6, MFAP1P1, OR52U1P, DUSP21, OR14A16, RP11-272L13.4, YME1L1P1, PABPC1P9, RP3-343K2.4, APOOP3, ZSWIM5P3, RP11-136I14.3, TRBV5-1, RP11-3M1.3, GS1-531I17.2, RP11-451F14.1, MSMP, SPANXN5, LILRP2, ZFY, RP11-248J23.5, RP11-108N13.1, MTCO2P21, RP13-39P12.2,
CFAP45, ATXN7L2, PPM1J, RP11-188I24.1, MARK3P3, MTCYBP32, MTND5P19, TMED10P2, RP11-453E17.4, HTR2A, ST13P5, AP000351.3, MTND3P10, CTC-303L1.1, AC013268.3, DCAF13P1, RP11-260N14.1, PSMA2P1, HOXB4, RP11-570P14.1, OTOR, RP11-340M11.1, BMPR1AP1, CYCSP24, RP13-383K5.4,
RP11-190A12.7, HS6ST2, CCDC150P1, NRDE2, AC010900.2, MRPL53P1, PTMAP2, HDX, FTH1P11, RP3-455H14.1, AC004453.8, CTXND1, RP11-403P17.5, SEPHS1P7, FRG1KP, CCDC17, RP11-93M12.1, RP11-532L16.1, HEMGN, FAM47DP, RAB28P5, GS1-124K5.10, OR14K1, RP11-9J18.1, RP11-467L19.11,
AC006335.11, VDAC1P5, AC073150.6, RP11-425L10.1, ZIK1P1, RP4-633I8.3, RP11-1094M14.7, RP11-141P6.1, SPINK13, RP11-618P13.1, ARL14EPL, SLC24A3, RP3-407E4.3, AC005682.6, DRD2, RP11-308D16.1, RP1-3E10.2, RP11-686D22.10, SPAG6, RPL35P2, INHCAP, MTND4P35, RP11-524C21.1, ZNF547, RP11-284B18.3,
GOLGA1, CYP17A1, FP325317.1, AC010150.1, CYB561A3, RPL31P52, MIPEPP3, PSMB3P2, CLEC6A, LRRC27, MARK2P8, RP11-114H7.1, PIGCP1, SPRED2, UBASH3A, HSPA8P3, LMO2, DDX18P5, BTF3P12, RP11-347C18.1, RAC1P4, APOBEC3G, AQP7P1, PRSS42P, GGTA1P,
ASIC2, GPR85, GCNT2P1, ADIG, NUBPL, KCNJ18, ELMO1, RPS4XP22, USP50, AC006987.4, GAL3ST2, ZNF81, CTD-3030D20.1, RP11-137N23.1, RP13-512J5.1, C9orf153, RP11-463D19.2, AC084219.2, RNF32, KRTAP16-1, FAM124B, AKAP4, SUDS3P1, TPST2P1, NFAM1,
SIGLEC7, GOLGA8O, PRRT1, TMSB4XP4, RERE, HAUS6P1, CH17-140K24.5, DPCD, FDPSP1, RP11-77H9.1, RP11-1016B18.1, AL365202.1, CADM3, WDR7, RP3-510O8.3, MTCO2P27, RP11-366M4.11, CATSPERG, BNIP3P42, PLAAT5, C1orf174, OTUD6A, DDX11L16, CTD-2140B24.4, TARM1,
RPS3P6, RPL7P59, ZNF233, DDX59, RCOR3, IPO8P1, FGF22, EIF4E2, RPL21P10, P3H4, CAPNS2, TSPYL2, ZNF497, EGF, ESAM, ARMCX5, BGN, RSL24D1P8, EIF1AY, RP11-395C17.1, RP11-448K10.1, PRH2, RAET1K, RP4-738P11.4, REEP2,
RP4-559A3.7, HNRNPA1P46, NFYA, MTRF1, EIF4E1B, RAC1P3, HEY1, RPS3AP4, CFAP299, SAMD15, TESC, LHX4, CAMK2N1, SEPTIN7P8, AC096664.1, SPATA31E3P, TLCD5, SLC22A5, USP17L24, USP17L25, USP17L26, AC156455.2, RP4-740C4.5, NCAM1, RP11-702F3.2,
ZNF112, ST6GALNAC2P1, RP11-562A8.1, RET, GGT8P, POU5F1P4, SCNN1B, CTB-162E12.1, RP11-597A11.4, CPEB3, BACH2, BAK1P1, RPL5P6, CTD-2207O23.10, MTATP6P7, KRTAP3-3, MTHFD1P1, HTN3, MC3R, RP11-290L7.5, RGP1, AC064850.4, KRTAP3-2, RP11-766F14.2, OCA2,
NME7, AC003989.4, S100A9, GAPDHP32, P2RY12, ABR, ETFBKMT, RP11-485B17.9, RP11-437B10.1, PCDHGC5, RP11-822E23.5, MIER2, KAT7, GPHB5, TSPYL3, C10orf90, THAP12P3, BCAP31P1, RTL8A, SLC14A1, ATG14, GNB1L, CALHM1, HOXA7, RP11-452D2.1,
RP11-161H23.10, KDM4D, EEF1GP6, CICP26, LRRC47, CREM, IL7, OR10J6P, DSG4, TRBV7-2, HM190170.1, RAD9B, SLC2A11, PPP2R2B, YBX2P1, GLULP4, MTND6P18, RP5-875O13.7, AL772307.1, SEPHS1P6, RP11-567M21.3, NEK4, TNRC6C, PCDHB12, RP1-145M24.1
